# N-acetylglucosamine 6-O-sulfotransferase activity

Organism: Macaca mulatta
Source: Gene Ontology annotations
Aspect: molecular function
Evidence codes: IBA biological aspect of ancestor; IEA electronic annotation

Catalysis of the reaction: 3'-phosphoadenosine 5'-phosphosulfate + N-acetyl-D-glucosamine = adenosine 3',5'-bisphosphate + N-acetyl-D-glucosamine 6-sulfate.

Genes annotated directly (1):
- CHST3 (carbohydrate sulfotransferase 3): enables, IBA

Genes annotated directly: enables, IBA; IEA (4):
- CHST2 (carbohydrate sulfotransferase 2)
- CHST4 (carbohydrate sulfotransferase 4)
- CHST6 (carbohydrate sulfotransferase 6)
- CHST7 (carbohydrate sulfotransferase 7)

Identifier: GO:0001517
Synonyms: N-acetylglucosamine 6-O-sulphotransferase activity
Parent terms: is a sulfotransferase activity
